Gtpbp3
Mus musculus, miEAA, miRTarBase mature

microRNAs (12):
- mmu-miR-1195
- mmu-miR-139-5p
- mmu-miR-203-3p
- mmu-miR-3082-5p
- mmu-miR-3089-5p
- mmu-miR-339-5p
- mmu-miR-511-5p
- mmu-miR-5135
- mmu-miR-532-5p
- mmu-miR-665-3p
- mmu-miR-759
- mmu-miR-804
